TPO signaling
Homo sapiens, INOH, ConsensusPathDB

Genes (4):
- THPO (thrombopoietin)
- JAK2 (Janus kinase 2)
- MPL (MPL proto-oncogene, thrombopoietin receptor)
- STAT3 (signal transducer and activator of transcription 3)
